Organism: Danio rerio
Source: FishEnrichr library GO Biological Process 2018
Set type: genes annotated to a Gene Ontology biological process

Genes (41):
adcyap1a adcyap1b bcl2l1 dlx3b dlx4b etsrp fgf8a fn1a foxc1a gata5 gli1 gli2a hand2 hhex itga5 jag1a jag1b kdrl mc2r med12 nkx2 noto nr2e3 nr5a1a ntn1a
pax2a pitx3 rbpja rbpjb slc16a2 smo sox2 tal1 tbx1 tbx2b tdgf1 thraa thrab thrb vegfaa wt1a

Gene list: endocrine system development (GO:0035270)
